Organism: Homo sapiens
Source: Harmonizome dataset GDSC Cell Line Gene Expression Profiles
Set type: cell line
Association: gene-cell line associations by differential expression of gene across cell lines
Measurement: gene expression by microarray

High expression (255):
CYBB SIGLEC1 PCM1 NSMAF CSF1R IGSF6 NIPSNAP3B TREM2 ARRB2 LGALS9 CD101 SDS SMC6 MS4A6A MARCO CYTH4 ABHD4 LAT2 AGRP ACTR2 ITGAX FLT3 ZCCHC2 RNF130 CD163
QTGAL APBB1IP ITGAM ITGB2 PDZD7 CLEC5A MS4A4A SIGLEC5 LILRB4 ADA2 CX3CR1 ADAM28 IDH3G FCGR1A CA2 ALAS1 CD180 RPA4 ZNF230 POLR2J2 MYLIP LY86 ADGRE2 LILRA2 FBXO38
TRIM13 EVI2A HESX1 IL17RA TRPM2 DEAF1 BARX1 MOSPD3 FCER1G ADAMDEC1 RPS6KA1 MADCAM1 KCNN2 NID1 APAF1 NKG7 EVI2B TYROBP RNASE6 KIAA1614 SH3BGRL CCR2 FCN1 ZNF80 TMSB4Y
FAM135A GRIN2B GALK1 MPO CD300A C1QA RHOA PPIP5K2 SEC14L3 ADIPOQ SCAF11 TEX2 RETN NUP214 CYP17A1 PARP8 RNASE3 LST1 KIR3DX1 SERPINB8 CARD9 XAF1 PIK3CG DENND3 AQP2
P2RX7 TGFBR1 TRAPPC10 TLR2 RNASE2 PLIN2 TRDN ITIH1 KCNMB1 TPSAB1 C5AR1 MANBA PWP2 GPR18 SCNN1G LCP1 MNDA MEF2A EMILIN2 CALHM2 RDH8 IKBKB CD300C LIMD1 LOC202181
FUT4 ZNF695 CXCR2 AGO4 ACTR8 SHOX RGS19 IQGAP2 NFX1 DCP2 ATP8B4 PRTN3 GIT2 ZNF556 PHLPP1 RRP1 CARF SLCO4C1 SLC19A1 U2AF1 TTC22 UVRAG EPO ARHGAP25 CYSLTR1
ZNF671 AR IFI44L FSCN2 OXA1L PRKCD CHIT1 LILRB1 PGPEP1 C3AR1 RHOG CD244 MTMR10 RASSF2 MAP3K2 PTGER4 CCR1 PRR3 SAMHD1 GRK2 BMP10 MMP27 HERC3 AOAH MR1
GRB2 LOC390998 HTR6 AZU1 LTC4S FOXB1 TEF ADPGK FKBP15 HIVEP3 HRH4 TLR4 FCGR2C CTSG LMO2 SIGLEC6 CSTB IKBKE ADCY7 BTK SESN1 HHEX CD53 DPEP2 MACROH2A1
MC3R PCBP1 MYO1F TEC CD4 FCER1A WDR7 AMPD3 MS4A3 STAR GMFG LRCH4 BAHCC1 CNTRL CEBPA JAK2 ZNF394 LAIR1 CTSS TLR1 LENEP ARHGAP15 MFSD1 SLA TRIM22
SHOX2 SPI1 CD1A DHODH MIP NAV3 MKNK1 GJA8 GATA1 CSF3R STARD13 FBXO4 MCF2 SLC2A5 APOC2 SI MATK RNASEL PLEK SNAI1 LHB MAFG PTPRE MYD88 MST1
PYHIN1 DISC1 NCF2 SDCCAG8 EIF4EBP2

Low expression (191):
ARID5B, TSPYL4, MAP3K9, WASL, DUSP1, CDRT4, ACVR2A, TMEM134, SH3GLB2, MRTFB, TOM1L1, TMEM185B, FBXO21, IFT57, EFNB2, MREG, SLC27A2, GNB5, ZER1, ELOVL6, SARS2, INHBC, PSEN2, MRPS33, INPP1,
POLR2C, CNTNAP1, SH3GL1, GALNT10, CTH, BEX3, MINPP1, FZD6, WWC3, IFT70A, PLPP1, PALLD, MYO5C, LTBP3, RHEB, ZNF302, FHL2, DNAAF11, CTTN, DOCK9, CTIF, CHAC1, PFKM, SYNE2, KIAA0485,
HIP1R, CEP170B, MTX1, AGK, PHF8, PDLIM1, TMEM45A, PPP1R11, CYB5R1, NGRN, SLC9A5, BMPR1A, CTDSPL, DZIP3, TIMM22, PTPRK, MKS1, TFDP2, CEACAM6, SPHAR, BMP6, NCALD, ADD1, TMEM14A, FLOT1,
PLS1, FAABTP, STAU1, TMEM53, DST, MFGE8, KIF1C, TMEM92, RAB4A, RAB11FIP5, CBLB, MFAP3L, CDC42BPB, APOM, MTERF1, ARF5, ITGB5, GPM6A, PTPN14, CHPF, ID3, NDUFA5, SLC9A1, ZNF331, HDHD3,
ACF, TRIM45, IGSF3, P4HA2, SERPINE2, B4GALT6, PSMB4, PLPPR2, PIP4K2C, SIM2, CASK, TBL3, ZNF91, TCEAL4, LRRC49, CTSV, PTK2, PDIA4, PTS, HEMK2, CHRNA5, LZTS1, PLEKHA1, COPS8, PRKCZ,
DOCK1, MORF4L2, HOXA2, HIF1A, ID1, RBFOX2, IFT56, SLCO2A1, ZNF205, SEPTIN11, HAP1, LAMA5, TBX6, SIK2, TWF1, ADGRL2, PAK4, ZFPL1, OSBP, LEPR, RRP15, ZNF544, EPB41L5, ZSCAN12, RGL1,
SERGEF, KLF5, PAIP1, ALDH7A1, AOC2, GSPT2, PEX10, GSK3A, MKRN1, TUBB2A, NELFE, S100A10, PARD3, ITPR3, EPS8, MAP1A, SLC25A4, BBS9, ZDHHC14, POT1, RPRM, MYO6, TMEFF1, GFOD2, PPP2R5B,
FBXL18, PTHLH, BCAR3, RIC8A, EEIG1, SNTB2, GSS, LDB3, UBXN6, DDR1, GJA1, LARP6, MYH10, RAB15, PDLIM5, BCAS3

Gene set: NKM-1
